ARHGEF12 (Homo sapiens): relations recorded in MSigDB transcription factor motif sets

ARHGEF12 has its expression controlled by E2F1; ESRRA; ETS2; FOXD3; HNF4A; MAZ; MEIS1; MYOD1; NF1; ONECUT1; PAX4; PAX5; POU3F2; SREBF1; TCF3; ZBTB14.